Organism: Homo sapiens
Source: Enrichr library COMPARTMENTS Curated 2025
Set type: proteins located in a subcellular compartment
Resource: https://compartments.jensenlab.org/Search

Genes (45):
- CLTCL1 (clathrin heavy chain like 1)
- RAMP2 (receptor activity modifying protein 2)
- AP2M1 (adaptor related protein complex 2 subunit mu 1)
- PICALM (phosphatidylinositol binding clathrin assembly protein)
- ITSN1 (intersectin 1)
- SNX9 (sorting nexin 9)
- AP1S2 (adaptor related protein complex 1 subunit sigma 2)
- TFRC (transferrin receptor)
- RAB35 (RAB35, member RAS oncogene family)
- AP2S1 (adaptor related protein complex 2 subunit sigma 1)
- SORT1 (sortilin 1)
- FNBP1 (formin binding protein 1)
- STON1 (stonin 1)
- LDLR (low density lipoprotein receptor)
- FCHO1 (FCH and mu domain containing endocytic adaptor 1)
- ACKR3 (atypical chemokine receptor 3)
- EPS15L1 (epidermal growth factor receptor pathway substrate 15 like 1)
- VLDLR (very low density lipoprotein receptor)
- STON2 (stonin 2)
- REPS1 (RALBP1 associated Eps domain containing 1)
- SGIP1 (SH3GL interacting endocytic adaptor 1)
- CTTN (cortactin)
- EPS15 (epidermal growth factor receptor pathway substrate 15)
- TF (transferrin)
- SNAP91 (synaptosome associated protein 91)
- ADCY8 (adenylate cyclase 8)
- DNM2 (dynamin 2)
- SPHK1 (sphingosine kinase 1)
- FCHO2 (FCH and mu domain containing endocytic adaptor 2)
- HSPD1 (heat shock protein family D (Hsp60) member 1)
- SLC18A3 (solute carrier family 18 member A3)
- SELE (selectin E)
- NECAP2 (NECAP endocytosis associated 2)
- AP2A1 (adaptor related protein complex 2 subunit alpha 1)
- SYNJ1 (synaptojanin 1)
- DNM1 (dynamin 1)
- DGKD (diacylglycerol kinase delta)
- CEMIP (cell migration inducing hyaluronidase 1)
- AP2A2 (adaptor related protein complex 2 subunit alpha 2)
- AAK1 (AP2 associated kinase 1)
- AP2B1 (adaptor related protein complex 2 subunit beta 1)
- DAB2 (DAB adaptor protein 2)
- CCDC32 (coiled-coil domain containing 32)
- TNK2 (tyrosine kinase non receptor 2)
- AP1S3 (adaptor related protein complex 1 subunit sigma 3)

Gene list: CLATHRIN-COATED PIT
